Relations of Homo sapiens SLC22A6 in curated interaction databases, through Pathway Commons

SLC22A6 interacts with APP (BioGRID) [PMID 21832049]; APPBP2 (IntAct/BioGRID/HPRD) [PMID 16189514, 19060904]; ATL2 (IntAct/BioGRID) [PMID 28514442, 33961781]; CHPT1 (IntAct/BioGRID) [PMID 28514442]; ERGIC2 (IntAct/BioGRID) [PMID 28514442, 33961781]; ERGIC3 (IntAct/BioGRID) [PMID 28514442, 33961781]; GK (IntAct/BioGRID) [PMID 28514442, 33961781]; IL3RA (BioGRID) [PMID 33961781]; ITPRIP (IntAct/BioGRID) [PMID 28514442]; LPCAT3 (IntAct/BioGRID) [PMID 28514442, 33961781]; MCU (IntAct/BioGRID) [PMID 28514442, 33961781]; MTX3 (IntAct/BioGRID) [PMID 28514442, 33961781]; NEDD4 (BioGRID) [PMID 27226107]; NEDD4L (BioGRID) [PMID 28572241]; PDXDC1 (IntAct/BioGRID) [PMID 28514442, 33961781]; RAB32 (IntAct/BioGRID) [PMID 28514442]; SFXN5 (IntAct/BioGRID) [PMID 28514442, 33961781]; SLC20A2 (IntAct/BioGRID) [PMID 28514442, 33961781]; SLC25A23 (IntAct/BioGRID) [PMID 28514442, 33961781]; SLC25A24 (IntAct/BioGRID) [PMID 28514442, 33961781]; SLC25A46 (IntAct/BioGRID) [PMID 28514442, 33961781]; SLC26A2 (IntAct/BioGRID) [PMID 28514442, 33961781]; SLC38A7 (IntAct/BioGRID) [PMID 28514442, 33961781]; TMEM126B (BioGRID) [PMID 33961781]; TUBGCP4 (BioGRID) [PMID 33961781].
SLC22A6 interacts with YIF1A (BioGRID) [PMID 33961781].